NABP2 (Homo sapiens): relations recorded in curated interaction databases

NABP2 interacts with ATM (IntAct) [PMID 18449195]; BIRC6 (BioGRID) [PMID 33961781]; BLM (IntAct) [PMID 28506294]; BRCA1 (BioGRID) [PMID 25184681]; BUD13 (IntAct/BioGRID) [PMID 26496610]; CDKN1A (IntAct) [PMID 21242961]; CENPJ (IntAct/BioGRID) [PMID 26496610]; COMTD1 (BioGRID) [PMID 33961781]; CUL1 (BioGRID) [PMID 25249620]; CUL3 (BioGRID) [PMID 35563538]; CXCR6 (BioGRID) [PMID 35831314]; DENND10P1 (BioGRID) [PMID 33961781]; EDRF1 (IntAct/BioGRID) [PMID 26496610]; EEF1A1 (BioGRID) [PMID 22939629]; EGFR (BioGRID) [PMID 28065597]; EP300 (BioGRID) [PMID 23184057, 26170237]; ESR2 (BioGRID) [PMID 29509190]; FBXL5 (BioGRID) [PMID 25249620]; FBXW5 (BioGRID) [PMID 33961781]; G3BP1 (BioGRID) [PMID 35831314]; GATAD2A (IntAct/BioGRID) [PMID 26496610]; H2AX (IntAct) [PMID 18449195]; H2BC21 (BioGRID) [PMID 35271311]; INIP (IntAct/BioGRID) [PMID 19683501, 26344197, 26496610, 33961781]; INTS1 (BioGRID) [PMID 20133760].
NABP2 interacts with INTS11 (BioGRID) [PMID 33961781]; INTS3 (IntAct/BioGRID) [PMID 19683501, 20133760, 21227926, 23986477, 26344197, 26496610 and 2 more]; INTS4 (BioGRID) [PMID 33961781]; INTS5 (BioGRID) [PMID 20133760, 33961781]; INTS6 (BioGRID) [PMID 20133760, 23986477, 33961781]; INTS6L (BioGRID) [PMID 33961781]; INTS8 (BioGRID) [PMID 33961781]; INTS9 (BioGRID) [PMID 33961781]; KLHL15 (BioGRID) [PMID 33961781]; LUC7L3 (IntAct/BioGRID) [PMID 26496610]; MRE11 (BioGRID) [PMID 21227926]; MRPL53 (BioGRID) [PMID 22939629]; MTCH1 (IntAct/BioGRID) [PMID 26496610]; MYC (IntAct/BioGRID) [PMID 21150319]; NBN (BioGRID) [PMID 21227926, 32576812]; NDUFA2 (BioGRID) [PMID 22939629]; NDUFA7 (BioGRID) [PMID 22939629]; NEMF (BioGRID) [PMID 35831314]; PIAS2 (BioGRID) [PMID 32576812]; PIGP (IntAct) [PMID 35914814]; POLR2B (BioGRID) [PMID 35271311]; PPIF (BioGRID) [PMID 22939629]; PPP1R7 (BioGRID) [PMID 33961781]; PPP2R1A (IntAct/BioGRID) [PMID 28330616]; PRCC (BioGRID) [PMID 22939629].
NABP2 interacts with PSMD11 (BioGRID) [PMID 33961781]; PSMD13 (BioGRID) [PMID 33961781]; PSMD6 (BioGRID) [PMID 33961781]; PSMD7 (BioGRID) [PMID 33961781]; RAD50 (BioGRID) [PMID 21227926]; RAD51 (IntAct) [PMID 18449195]; RBMS1 (BioGRID) [PMID 22939629]; RRM2B (BioGRID) [PMID 33961781]; SARNP (BioGRID) [PMID 22939629]; SENP2 (BioGRID) [PMID 32576812]; SEPTIN11 (BioGRID) [PMID 22939629]; SERPINH1 (BioGRID) [PMID 22939629]; SKP1 (BioGRID) [PMID 25249620]; SOD2 (BioGRID) [PMID 22939629]; SRPRB (BioGRID) [PMID 22939629]; SSBP1 (BioGRID) [PMID 19759019, 22939629]; SSRP1 (BioGRID) [PMID 35271311]; SUGP1 (BioGRID) [PMID 22939629]; SUPT5H (BioGRID) [PMID 35271311]; TBC1D4 (BioGRID) [PMID 33961781]; TP53 (BioGRID) [PMID 23184057]; VPS41 (IntAct/BioGRID) [PMID 26496610]; VPS4A (IntAct/BioGRID) [PMID 26496610]; VPS50 (BioGRID) [PMID 35831314]; YIPF5 (IntAct/BioGRID) [PMID 26496610].
NABP2 is in a complex with INIP (IntAct) [PMID 14681455, 19605351, 19683501, 24630995]; INTS3 (IntAct) [PMID 14681455, 19605351, 19683501, 24630995].